vocalization behavior
Rattus norvegicus, Gene Ontology annotations

The behavior in which an organism produces sounds by a mechanism involving its respiratory system.

Identifier: GO:0071625
Synonyms: vocalisation behaviour
Parent terms: is a behavior
Child terms with annotated genes: innate vocalization behavior (2); learned vocalization behavior (4)
Aspect: biological process
Evidence codes: IBA biological aspect of ancestor; IDA direct assay; IEA electronic annotation; ISO sequence orthology; ISS sequence or structural similarity

Genes annotated directly (6):
- Dlg4 (discs large MAGUK scaffold protein 4): involved in, ISS; ISO
- Foxp2 (forkhead box P2): involved in, IBA; ISO
- Htr1a (5-hydroxytryptamine receptor 1A): involved in, IDA PMID:24275076
- Ntsr1 (neurotensin receptor 1): involved in, IDA PMID:24275076
- Shank2 (SH3 and multiple ankyrin repeat domains 2): involved in, ISS; ISO
- Shank3 (SH3 and multiple ankyrin repeat domains 3): acts upstream of or within, ISO | involved in, ISS; ISO

Genes annotated directly: involved in, IEA; ISO (4):
Cntnap2, Myh14, Shank1, Srpx2

Genes annotated directly: acts upstream of or within, ISO (5):
- Brinp1 (BMP/retinoic acid inducible neural specific 1)
- Celf6 (CUGBP, Elav-like family member 6)
- Ext1 (exostosin glycosyltransferase 1)
- Gli3 (GLI family zinc finger 3)
- Slitrk1 (SLIT and NTRK-like family, member 1)

Genes annotated directly: involved in, ISO (4):
Nrxn1, Nrxn2, Nlgn3, Nrxn3

Further genes annotated to more specific terms (5):
- Auts2 (activator of transcription and developmental regulator AUTS2)
- LOC100360522 (ribosomal protein P1-like)
- Tifab (TIFA inhibitor)
- Neurog1 (neurogenin 1)
- Rplp1 (ribosomal protein lateral stalk subunit P1)
